Organism: Bos taurus
Source: Gene Ontology annotations
Aspect: biological process
Evidence codes: IBA biological aspect of ancestor; IEA electronic annotation

Genes annotated directly (2):
- FA2H (fatty acid 2-hydroxylase): involved in, IEA
- GAL3ST1 (galactose-3-O-sulfotransferase 1): involved in, IBA

GO term: galactosylceramide biosynthetic process
The chemical reactions and pathways resulting in the formation of galactosylceramides, any composed of a ceramide backbone covalently linked to a galactose. The galactose can be sulfated or further elongated with one more monosaccharide often a sialic acid.
Identifier: GO:0006682
Synonyms: gala-series glycosphingolipid biosynthesis; galactosylceramide anabolism; galactosylceramide biosynthesis; galactosylceramide formation; galactosylceramide synthesis
Parent terms: is a galactosylceramide metabolic process; is a glycosphingolipid biosynthetic process; is a galactolipid biosynthetic process; is a ceramide biosynthetic process
